# panitumumab pharmacodynamics pathway

Organism: Rattus norvegicus
Source: Rat Genome Database Pathway Ontology annotations
Evidence codes: ISO sequence orthology

The pathway of panitumumab-target interaction and of the biochemical or physiological responses to drug. The drug interferes with the epidermal growth factor receptor (EGFR) and is used for the treatment of certain cancer types. Genetic variations can cause differences in the response of the organism to the drug.

Genes annotated directly (1):
- Egfr (epidermal growth factor receptor): ISO from SMPDB

Identifier: PW:0002376
Parent terms: is a panitumumab drug pathway
